interphotoreceptor matrix
Macaca mulatta, Gene Ontology annotations

A specialized extracellularc matrix that surrounds the photoreceptors of the retina and lies between them and the apical surface of the retinal pigment epithelium. The IPM has been implicated in several important activities required for photoreceptor function and maintenance.

Identifier: GO:0033165
Parent terms: is a specialized extracellular matrix
Child terms with annotated genes: cone matrix sheath (1)
Aspect: cellular component
Evidence codes: IEA electronic annotation

Genes annotated directly: located in, IEA (5):
RBP3, IMPG1, A0A1D5QH92, VCAN, IMPG2
